hypoxanthine metabolic process
Sus scrofa, Gene Ontology annotations

The chemical reactions and pathways involving hypoxanthine, 6-hydroxy purine, an intermediate in the degradation of adenylate. Its ribonucleoside is known as inosine and its ribonucleotide as inosinate.

Identifier: GO:0046100
Synonyms: hypoxanthine metabolism
Parent terms: is a purine nucleobase metabolic process
Child terms with annotated genes: hypoxanthine catabolic process (2); hypoxanthine biosynthetic process (2)
Aspect: biological process
Evidence codes: IBA biological aspect of ancestor; IEA electronic annotation; ISS sequence or structural similarity

Genes annotated directly (1):
- HPRT1 (hypoxanthine phosphoribosyltransferase 1): involved in, ISS; IBA; IEA

Further genes annotated to more specific terms (3):
PRPS1, URAD, XDH
